Transcription factor: GNRH1 (gonadotropin releasing hormone 1)
Species: Homo sapiens
Database: TransmiR v3, literature

Activated microRNAs (2):
- hsa-mir-132: PMID 21372146
- hsa-mir-212: PMID 21372146
